Organism: Mus musculus (genes given as human orthologs)
Source: Harmonizome dataset MPO Gene-Phenotype Associations
Set type: phenotype
Association: gene-phenotype associations from phenotyping studies of knockout mice
Measurement: association by various assays depending on phenotype

Genes (103):
- TNFRSF11B (TNF receptor superfamily member 11b)
- SIRT7 (sirtuin 7)
- GGT1 (gamma-glutamyltransferase 1)
- LCN2 (lipocalin 2)
- WDR1 (WD repeat domain 1)
- NPC1 (NPC intracellular cholesterol transporter 1)
- CNOT3 (CCR4-NOT transcription complex subunit 3)
- CCL13 (C-C motif chemokine ligand 13)
- ESR1 (estrogen receptor 1)
- BGLAP (bone gamma-carboxyglutamate protein)
- NCOR2 (nuclear receptor corepressor 2)
- LRRK1 (leucine rich repeat kinase 1)
- LYN (LYN proto-oncogene, Src family tyrosine kinase)
- ADGRF5 (adhesion G protein-coupled receptor F5)
- HSPG2 (heparan sulfate proteoglycan 2)
- MPZ (myelin protein zero)
- ABCG1 (ATP binding cassette subfamily G member 1)
- DKK2 (dickkopf Wnt signaling pathway inhibitor 2)
- POSTN (periostin)
- PTPN2 (protein tyrosine phosphatase non-receptor type 2)
- MITF (melanocyte inducing transcription factor)
- FOSL2 (FOS like 2, AP-1 transcription factor subunit)
- SUMF1 (sulfatase modifying factor 1)
- FARP2 (FERM, ARH/RhoGEF and pleckstrin domain protein 2)
- TNFAIP3 (TNF alpha induced protein 3)
- TCIRG1 (T cell immune regulator 1, ATPase H+ transporting V0 subunit a3)
- P2RX7 (purinergic receptor P2X 7)
- GPR55 (G protein-coupled receptor 55)
- NFE2L2 (NFE2 like bZIP transcription factor 2)
- RAG1 (recombination activating 1)
- IRAK3 (interleukin 1 receptor associated kinase 3)
- IRF8 (interferon regulatory factor 8)
- LILRB4 (leukocyte immunoglobulin like receptor B4)
- HR (HR lysine demethylase and nuclear receptor corepressor)
- TCF7 (transcription factor 7)
- SFTPD (surfactant protein D)
- LIFR (LIF receptor subunit alpha)
- SCTR (secretin receptor)
- LSP1 (lymphocyte specific protein 1)
- INPP5D (inositol polyphosphate-5-phosphatase D)
- B3GNT6 (UDP-GlcNAc:betaGal beta-1,3-N-acetylglucosaminyltransferase 6)
- PLA2G15 (phospholipase A2 group XV)
- IRS1 (insulin receptor substrate 1)
- EBF1 (EBF transcription factor 1)
- FGFR3 (fibroblast growth factor receptor 3)
- LITAF (lipopolysaccharide induced TNF factor)
- STAT1 (signal transducer and activator of transcription 1)
- MMP9 (matrix metallopeptidase 9)
- SQSTM1 (sequestosome 1)
- SLC29A3 (solute carrier family 29 member 3)
- INPP4B (inositol polyphosphate-4-phosphatase type II B)
- IGHM (immunoglobulin heavy constant mu)
- PLAT (plasminogen activator, tissue type)
- CLDN18 (claudin 18)
- LIF (LIF interleukin 6 family cytokine)
- IKZF1 (IKAROS family zinc finger 1)
- PROX1 (prospero homeobox 1)
- IL18 (interleukin 18)
- SMPD1 (sphingomyelin phosphodiesterase 1)
- FBLIM1 (filamin binding LIM protein 1)
- KLF15 (KLF transcription factor 15)
- MEFV (MEFV innate immunity regulator, pyrin)
- NLRP3 (NLR family pyrin domain containing 3)
- GATA1 (GATA binding protein 1)
- TOB2 (transducer of ERBB2, 2)
- IAPP (islet amyloid polypeptide)
- RAG2 (recombination activating 2)
- CLEC2D (C-type lectin domain family 2 member D)
- THRB (thyroid hormone receptor beta)
- NFKBIB (NFKB inhibitor beta)
- MIR122 (microRNA 122)
- CD200 (CD200 molecule)
- RELB (RELB proto-oncogene, NF-kB subunit)
- CYP19A1 (cytochrome P450 family 19 subfamily A member 1)
- AKR1A1 (aldo-keto reductase family 1 member A1)
- IL6ST (interleukin 6 cytokine family signal transducer)
- ITGB3 (integrin subunit beta 3)
- PRKDC (protein kinase, DNA-activated, catalytic subunit)
- CARTPT (CART prepropeptide)
- ID1 (inhibitor of DNA binding 1)
- ASL (argininosuccinate lyase)
- NFE2 (nuclear factor, erythroid 2)
- DOK3 (docking protein 3)
- CCR4 (C-C motif chemokine receptor 4)
- EGR1 (early growth response 1)
- LDLR (low density lipoprotein receptor)
- SGPL1 (sphingosine-1-phosphate lyase 1)
- CNN2 (calponin 2)
- CLCN7 (Cl-/H+ antiporter 7)
- SPP1 (secreted phosphoprotein 1)
- RAD50 (RAD50 double strand break repair protein)
- TRPV5 (transient receptor potential cation channel subfamily V member 5)
- VCP (valosin containing protein)
- TGM2 (transglutaminase 2)
- IL2RG (interleukin 2 receptor subunit gamma)
- SH3BP2 (SH3 domain binding protein 2)
- NFKBIA (NFKB inhibitor alpha)
- C4A (complement C4A (Chido/Rodgers blood group))
- USP21 (ubiquitin specific peptidase 21)
- CTSK (cathepsin K)
- LEP (leptin)
- STEAP4 (STEAP4 metalloreductase)
- GNPTAB (N-acetylglucosamine-1-phosphate transferase subunits alpha and beta)

Gene set: increased macrophage cell number
greater than the normal numbers of macrophages (Mammalian Phenotype Ontology, MP_0005425)
Link: http://www.informatics.jax.org/searches/Phat.cgi?id=MP:0005425
